microRNA set: folic acid:proton symporter activity (GO:0140211)
Species: Homo sapiens
Database: miEAA, GO Annotations indirect mature

microRNAs (31):
hsa-miR-18a-3p, hsa-miR-3666, hsa-miR-449b-3p, hsa-miR-6793-3p, hsa-miR-4758-5p, hsa-miR-4658, hsa-miR-6790-5p, hsa-miR-454-3p, hsa-miR-301b-3p, hsa-miR-4713-5p, hsa-miR-629-3p, hsa-miR-130a-3p, hsa-miR-138-1-3p, hsa-miR-527, hsa-miR-6895-5p, hsa-miR-6844, hsa-miR-4295, hsa-miR-19a-3p, hsa-miR-19b-3p, hsa-miR-6814-5p, hsa-miR-1909-5p, hsa-miR-1238-5p, hsa-miR-6867-3p, hsa-miR-130b-3p, hsa-miR-8081,
hsa-miR-301a-3p, hsa-miR-518a-5p, hsa-miR-580-3p, hsa-miR-3682-5p, hsa-miR-561-3p, hsa-miR-4511
